Transcription factor: ZNF160 (zinc finger protein 160)
Species: Homo sapiens
Database: ChEA3 tissue library, osteoblast
Content: genes co-expressed with the factor in samples of this tissue

Co-expressed genes (300):
SAMD8, KLHL36, UBE2Q2P1, CEPT1, POLI, ZBTB1, ZNF224, USP35, UBN2, LONP2, GLG1, DNAH1, ZNF841, RNPC3, PFN1P2, HECTD4, ZNF514, AGO4, SERINC3, CPD, ZKSCAN1, KRIT1, CHD2, RUFY3, DCAF5,
ZNF528, RP11-632K20.7, BRAF, ERCC5, ZNF44, PDCD6IP, NPHP3, PCYOX1, RNF103, ERMAP, ARID4A, KMT2E, NPIPB4, DMTF1, KIAA0753, ZNF337, RBM33, PSEN1, TRPC1, ARID4B, CICP14, ZKSCAN8, GCC2, ADAM17, BCLAF3,
TMEM106B, ZNF91, TTC14, ATOSA, TP53INP1, N4BP2L2, GPBP1L1, SLC16A4, CLDN12, TP53BP1, RCOR3, ZMYM2, MON2, CDK13, PTPRM, PLGLB1, SCYL3, NBPF12, RRAGB, RALGAPA2, WSB1, BMS1P1, OSMR, AASDH, ZNF251,
ZNF12, DOP1A, BRD10, AF011889.5, SOS1, TTBK2, ZNF84, DNAJC16, FNBP4, SLC13A4, SLC25A36, RUNX1, CLK4, ZC3H11A, CMYA5, KDM4C, PROX2, CATSPERE, KIAA0319L, WDR26, NCSTN, HELZ, WDR11, EXOC6B, CLIP4,
KDM4B, STAG3, EIF2AK3, IQSEC1, AC063976.7, OGA, VWA8, ZFC3H1, RP11-274B21.1, ZNF701, LINC01347, RIOK3, ATXN7, LRRC37A3, ZNF248, KCTD18, EPS15, DCDC2B, SS18, SPPL2A, CARF, MPDZ, PCNX1, ZNF780B, ZNF667,
HERC4, RALGAPA1, DIP2A, GOLM2, SMARCD3, MLH3, ITFG1, NHLRC3, NBR1, DOCK5, UBR4, BBX, GPATCH2L, BMS1P2, TTC17, CERT1, ADAM10, GPR135, ZFP90, SH3YL1, FNDC3B, KMT2C, TEP1, ADCY6, CLDN18,
CTBS, WDFY3, MARCHF6, MED23, FBXO42, TSC1, ZNF441, TAF1, PCMTD1, PAN3, GON4L, FBXL20, RBM5, ZNF333, RUFY2, NAALADL2, BBS2, ABCA2, SPG11, GTF2IRD2B, ATG14, ZNF800, PCNX4, RIC1, FKBP9,
FBXO3, LRP2BP, PHC3, RNF139, IFT80, ZBTB40, SUMF1, HEATR5B, GALNT11, TMEM248, ZNF75D, ZNF615, RAB11FIP1P1, CTD-2245F17.3, WDR27, ZNF225, TM9SF2, UBR2, TRAM2, CCDC146, SNX14, CLCC1, EVC, ERV3-1, POGZ,
GOLGB1, PHYKPL, VPS13A, MKLN1, GINM1, OSBPL2, ZXDB, RC3H1, BBS1, ZNF585B, RRM2B, ZMYM5, DCAF6, SNX13, CRIM1, ZC3H6, TMEM260, ACAD11, PRMT2, NPEPPS, ANKZF1, USP30, ACOX2, ZNF846, MTMR3,
AC024560.3, TUT7, FBN1, UBAP1L, ZNF436, PARGP1, VPS50, VGLL3, PKD2, KIRREL1, TRAPPC11, PRKCI, TBCK, ZNF638, SEC31B, ZNF292, RABL2A, DHX32, PPP4R1L, INTS3, MZF1, EDA2R, TMEM67, USP40, DENND4A,
TMCC1, UVSSA, ITSN2, GLS, EFCAB14, AGGF1, EZH1, ATP11B, ARNT, CHIC1, RP11-45M22.4, DENND4C, KLHDC1, PRKAR1A, FANK1, CFAP44, SLC35A3, PPM1A, ZNF234, SKIL, PMS2CL, PEX1, MAP3K4, OGT, ZNF135,
INO80D, CD160, ZSCAN18, DSTYK, ANKRD12, BIVM-ERCC5, CPNE3, SAMTOR, GS1-124K5.10, CCNL1, ESR1, DNAAF9, CLASP1, PDXDC2P, CEP126, DCAF8, NBEA, ZNF875, RNF170, LASP1NB, ARIH1, S100PBP, RP11-295P9.13, ZNF606, LRRC37A2
